Organism: Drosophila melanogaster
Source: Gene Ontology annotations
Aspect: biological process
Evidence codes: IEA electronic annotation

Genes annotated directly (1):
- Snup (Snurportin): involved in, IEA

GO term: snRNA import into nucleus
The directed movement of snRNA, small nuclear ribonucleic acid into the nucleus.
Identifier: GO:0061015
Parent terms: is a RNA import into nucleus; is a snRNA transport
